abnormal splenocyte number
Mus musculus (genes given as human orthologs), Harmonizome dataset MPO Gene-Phenotype Associations

deviation from the expected number of cells of the spleen (Mammalian Phenotype Ontology, MP_0009337)

Link: http://www.informatics.jax.org/searches/Phat.cgi?id=MP:0009337
Set type: phenotype
Association: gene-phenotype associations from phenotyping studies of knockout mice
Measurement: association by various assays depending on phenotype

Genes (37):
- AKAP13 (A-kinase anchoring protein 13)
- APC (APC regulator of Wnt signaling pathway)
- ATM (ATM serine/threonine kinase)
- BCL2L11 (BCL2 like 11)
- BLNK (B cell linker)
- BMF (Bcl2 modifying factor)
- BTK (Bruton tyrosine kinase)
- CD34 (CD34 molecule)
- CRH (corticotropin releasing hormone)
- DCLRE1C (DNA cross-link repair 1C)
- ESRRA (estrogen related receptor alpha)
- FAS (Fas cell surface death receptor)
- FLT3 (fms related receptor tyrosine kinase 3)
- FOS (Fos proto-oncogene, AP-1 transcription factor subunit)
- GATA1 (GATA binding protein 1)
- IKZF1 (IKAROS family zinc finger 1)
- IL2 (interleukin 2)
- KLF13 (KLF transcription factor 13)
- LCN2 (lipocalin 2)
- LEP (leptin)
- LEPR (leptin receptor)
- LIG4 (DNA ligase 4)
- MTOR (mechanistic target of rapamycin kinase)
- PATZ1 (POZ/BTB and AT hook containing zinc finger 1)
- PKN1 (protein kinase N1)
- PTPN2 (protein tyrosine phosphatase non-receptor type 2)
- RFTN1 (raftlin, lipid raft linker 1)
- RNF8 (ring finger protein 8)
- STAT5A (signal transducer and activator of transcription 5A)
- STAT5B (signal transducer and activator of transcription 5B)
- TET2 (tet methylcytosine dioxygenase 2)
- THEMIS (thymocyte selection associated)
- TWSG1 (twisted gastrulation BMP signaling modulator 1)
- USP21 (ubiquitin specific peptidase 21)
- WAS (WASP actin nucleation promoting factor)
- ZEB1 (zinc finger E-box binding homeobox 1)
- ZFP36L2 (ZFP36 like 2 zinc finger CCCH-type)
